Organism: Rattus norvegicus
Source: Gene Ontology annotations
Aspect: cellular component
Evidence codes: ISO sequence orthology

Genes annotated directly: part of, ISO (5):
- Klk8 (kallikrein related-peptidase 8)
- Plat (plasminogen activator, tissue type)
- Plau (plasminogen activator, urokinase)
- Serpinb6a (serpin family B member 6A)
- Serpine1 (serpin family E member 1)

Further genes annotated to more specific terms (1):
- Serpina5 (serpin family A member 5)

GO term: serine protease inhibitor complex
A heterodimeric protein complex that contains a serine protease inhibitor and a protease; formation of the complex inhibits serine protease activity.
Identifier: GO:0097180
Synonyms: serine-type endopeptidase inhibitor complex; serpin complex
Parent terms: is a protease inhibitor complex
Child terms with annotated genes: protein C inhibitor-TMPRSS7 complex (1); protein C inhibitor-TMPRSS11E complex (1); protein C inhibitor-PLAT complex (1); protein C inhibitor-PLAU complex (1); protein C inhibitor-thrombin complex (1); protein C inhibitor-KLK3 complex (1); protein C inhibitor-plasma kallikrein complex (1); protein C inhibitor-coagulation factor V complex (1); protein C inhibitor-coagulation factor Xa complex (1); protein C inhibitor-coagulation factor XI complex (1)
